Bleeding disorder in hemophilia B carriers
Homo sapiens, Orphanet rare diseases and associated genes

A rare bleeding disorder in association with carrier mutations in the F9 gene (Xq27.1) encoding coagulation factor IX (FIX), with a biological activity of FIX ≥40 IU/dL and characterized clinically by abnormal bleeding as a result of minor injuries or following trauma, surgery or tooth extraction. Spontaneous hemorrhages may occur occasionally. Heavy menstrual bleeding is the most frequent type of bleed in the carriers.

Identifier: ORPHA:177929
Parent terms: is a Hemophilia B

Associated genes (1):
- F9 (coagulation factor IX): disease-causing germline mutation(s)
